GO term: export across plasma membrane
Species: Homo sapiens
Database: Gene Ontology annotations
Description: The directed movement of some substance from inside of a cell, across the plasma membrane and into the extracellular region.
Identifier: GO:0140115
Parent terms: is a transmembrane transport; is a export from cell
Child terms with annotated genes: amino acid export across plasma membrane (1); sodium ion export across plasma membrane (20); potassium ion export across plasma membrane (15); manganese ion export across plasma membrane (1); zinc export across plasma membrane (3); sulfite export across plasma membrane (1); phosphate ion export across plasma membrane (1); iron ion export across plasma membrane (1); calcium ion export across plasma membrane (7); xenobiotic detoxification by transmembrane export across the plasma membrane (13)
Aspect: biological process
Evidence codes: IDA direct assay; IEA electronic annotation; IMP mutant phenotype; ISS sequence or structural similarity

Genes annotated directly (10):
- ABCC4 (ATP binding cassette subfamily C member 4 (PEL blood group)): involved in, IMP (occurs in choroid plexus epithelial cell) PMID:25986174
- SLC22A2 (solute carrier family 22 member 2): involved in, IDA (has input N-methyl-4-phenylpyridinium; part of cellular detoxification; has input choline) PMID:9687576
- ABCC5 (ATP binding cassette subfamily C member 5): involved in, IDA (occurs in basal plasma membrane; occurs in epithelial cell; has input S-(2,4-dinitrophenyl)glutathione; occurs in basal plasma membrane; occurs in epithelial cell) PMID:10840050
- ABCB1 (ATP binding cassette subfamily B member 1): involved in, IMP (occurs in choroid plexus epithelial cell) PMID:25986174; IDA (occurs in apical plasma membrane; has input huperzine A) PMID:28587984
- GJA1 (gap junction protein alpha 1): involved in, IEA; ISS (has input glutathione; part of cellular response to amyloid-beta; occurs in astrocyte) PMID:26200696
- ABCG2 (ATP binding cassette subfamily G member 2 (JR blood group)): involved in, ISS (has input mitoxantrone); IEA
- ABCC1 (ATP binding cassette subfamily C member 1 (ABCC1 blood group)): involved in, IMP (occurs in choroid plexus epithelial cell) PMID:25986174; IEA; ISS (has input glutathione; part of cellular response to amyloid-beta; occurs in astrocyte) PMID:26200696
- SLC29A4 (solute carrier family 29 member 4): involved in, IMP (occurs in brain microvascular endothelial cell; has input amisulpride) PMID:31842924
- SLC27A1 (solute carrier family 27 member 1): involved in, IDA (has input biotin) PMID:28035674; IDA (has input docosahexaenoic acid) PMID:28035674; IMP (has input docosahexaenoic acid; occurs in brain microvascular endothelial cell) PMID:31091338
- ABCA1 (ATP binding cassette subfamily A member 1): involved in, IEA; ISS (occurs in macrophage; part of interleukin-1 beta production; has input IL1B) PMID:29937375

Further genes annotated to more specific terms (58):
- ABCG1 (ATP binding cassette subfamily G member 1)
- ATP12A (ATPase H+/K+ transporting non-gastric alpha2 subunit)
- ATP1A1 (ATPase Na+/K+ transporting subunit alpha 1)
- ATP1A2 (ATPase Na+/K+ transporting subunit alpha 2)
- ATP1A3 (ATPase Na+/K+ transporting subunit alpha 3)
- ATP1A4 (ATPase Na+/K+ transporting subunit alpha 4)
- ATP1B1 (ATPase Na+/K+ transporting subunit beta 1)
- ATP1B2 (ATPase Na+/K+ transporting subunit beta 2)
- ATP1B3 (ATPase Na+/K+ transporting subunit beta 3)
- ATP2B1 (ATPase plasma membrane Ca2+ transporting 1)
- ATP2B3 (ATPase plasma membrane Ca2+ transporting 3)
- ATP4A (ATPase H+/K+ transporting subunit alpha)
- ATP4B (ATPase H+/K+ transporting subunit beta)
- ATP7B (ATPase copper transporting beta)
- FXYD1 (FXYD domain containing ion transport regulator 1)
- FXYD2 (FXYD domain containing ion transport regulator 2)
- FXYD3 (FXYD domain containing ion transport regulator 3)
- FXYD4 (FXYD domain containing ion transport regulator 4)
- FXYD5 (FXYD domain containing ion transport regulator 5)
- FXYD6 (FXYD domain containing ion transport regulator 6)
- FXYD7 (FXYD domain containing ion transport regulator 7)
- KCNA2 (potassium voltage-gated channel subfamily A member 2)
- KCNA5 (potassium voltage-gated channel subfamily A member 5)
- KCNB1 (potassium voltage-gated channel subfamily B member 1)
- KCND3 (potassium voltage-gated channel subfamily D member 3)
- KCNE1 (potassium voltage-gated channel subfamily E regulatory subunit 1)
- KCNE2 (potassium voltage-gated channel subfamily E regulatory subunit 2)
- KCNE3 (potassium voltage-gated channel subfamily E regulatory subunit 3)
- KCNE4 (potassium voltage-gated channel subfamily E regulatory subunit 4)
- KCNE5 (potassium voltage-gated channel subfamily E regulatory subunit 5)
- KCNH2 (potassium voltage-gated channel subfamily H member 2)
- KCNIP1 (potassium voltage-gated channel interacting protein 1)
- KCNK18 (potassium two pore domain channel subfamily K member 18)
- KCNK5 (potassium two pore domain channel subfamily K member 5)
- KCNQ1 (potassium voltage-gated channel subfamily Q member 1)
- KCNT2 (potassium sodium-activated channel subfamily T member 2)
- OSCP1 (organic solute carrier partner 1)
- PDZK1 (PDZ domain containing 1)
- RALBP1 (ralA binding protein 1)
- SLC15A2 (solute carrier family 15 member 2)
- SLC17A3 (solute carrier family 17 member 3)
- SLC24A4 (solute carrier family 24 member 4)
- SLC30A1 (solute carrier family 30 member 1)
- SLC30A10 (solute carrier family 30 member 10)
- SLC30A2 (solute carrier family 30 member 2)
- SLC35G1 (solute carrier family 35 member G1)
- SLC38A5 (solute carrier family 38 member 5)
- SLC40A1 (solute carrier family 40 member 1)
- SLC47A1 (solute carrier family 47 member 1)
- SLC47A2 (solute carrier family 47 member 2)
- SLC4A4 (solute carrier family 4 member 4)
- SLC67A1 (solute carrier family 67 member 1)
- SLC8A1 (solute carrier family 8 member A1)
- SLC8A2 (solute carrier family 8 member A2)
- SLC8A3 (solute carrier family 8 member A3)
- SLC9A1 (solute carrier family 9 member A1)
- TMEM163 (transmembrane protein 163)
- XPR1 (xenotropic and polytropic retrovirus receptor 1)
